adult periesophageal neuropils
Drosophila melanogaster, Alliance of Genome Resources curated wild-type expression

Group of synaptic neuropil domains in the adult brain located between the antennal lobe/ventromedial neuropils and above the gnathal ganglia. In addition, it includes one synaptic domain that is part of the ventral cerebral ganglion-the prow.

Identifier: FBbt:00045047
Synonyms: PENP
Parent terms: is a synaptic neuropil block; part of adult cerebrum
Child terms with annotated genes: prow (9); saddle (21); flange (4)

Genes expressed here (2):
- nAChRalpha7 (nicotinic Acetylcholine Receptor alpha7): (adult stage, immunohistochemistry) PMID:19306209
- per (period): (adult stage, in situ reporter) PMID:10842219

Further genes annotated to more specific terms (26):
- beat-Vc (beaten path Vc)
- btd (buttonhead)
- Dh31 (Diuretic hormone 31)
- Dh44 (Diuretic hormone 44)
- dnc (dunce)
- Dop1R1 (Dopamine 1-like receptor 1)
- DopEcR (Dopamine/Ecdysteroid receptor)
- Eaat2 (Excitatory amino acid transporter 2)
- esg (escargot)
- for (foraging)
- Gfrl (Glial cell line-derived neurotrophic family receptor-like)
- Gr68a (Gustatory receptor 68a)
- Ih (I[[h]] channel)
- Ir68a (Ionotropic receptor 68a)
- Ir93a (Ionotropic receptor 93a)
- Ir94e (Ionotropic receptor 94e)
- Ktl (Kctd12-like)
- Lgr3 (Leucine-rich repeat-containing G protein-coupled receptor 3)
- nAChRalpha6 (nicotinic Acetylcholine Receptor alpha6)
- Oamb (Octopamine receptor in mushroom bodies)
- Octbeta3R (Octopamine beta3 receptor)
- ph-p (polyhomeotic proximal)
- pros (prospero)
- Ugt36D1 (UDP-glycosyltransferase family 36 member D1)
- Vmat (Vesicular monoamine transporter)
- yuri (yuri gagarin)
